Organism: Caenorhabditis elegans
Source: Alliance of Genome Resources curated wild-type expression

Genes expressed here (2):
- lon-3 (Cuticle collagen lon-3): (Nematoda Life Stage, in situ reporter) PMID:12019225
- mcm-4 (DNA replication licensing factor mcm-4): (Nematoda Life Stage, immunohistochemistry) PMID:21146520

Structure: H1L.a
post-embryonic cell of pedigree H1L.a
Identifier: WBbt:0007146
Parent terms: is a post-embryonic cell
